mmu-miR-126a-5p
Mus musculus, DIANA-TarBase v9

Targets supported by HITS-CLIP (90):
Abca1, Acadl, Acsl1, Adamts1, Ank, Apob, Arf4, Arl8b, Asb15, Ascc2, Asgr1, Atg2b, Atp5f1b, Azin1, B230219D22Rik, BC028528, Bmpr2, Btrc, C8a, Copg2, Dbt, Ddb1, Eif4g1, Fbxo21, Fbxo8,
Fem1c, Flnc, Foxk2, Foxo1, Foxo3, Frs2, Gbe1, Gck, Glce, Gpcpd1, Hacl1, Herc1, Hnrnpr, Hnrnpu, Hspa5, Huwe1, Itsn2, Jak1, Kdm5c, Lpl, Lrpprc, Man2a1, Mapk14, Mib1, Mlycd,
Mrpl34, Mttp, Myom2, Nras, Nt5c2, Onecut2, Palmd, Peli1, Phf10, Phyh, Polr2b, Ppt2, Prkdc, Rb1cc1, Rbbp4, Retreg1, Rftn1, Rnf213, Rragd, Rsf1, Sec63, Sf1, Sf3b1, Slc26a1, Slco1b2,
Sri, Srsf2, Stk24, Tbcc, Tln1, Tm9sf3, Tmbim6, Tmod1, Trim8, Uba1, Ube2d3, Uqcc1, Yap1, Zc3h4, Zmym2
